GO term: positive regulation of inflammatory response
Species: Macaca mulatta
Database: Gene Ontology annotations
Description: Any process that activates or increases the frequency, rate or extent of the inflammatory response.
Identifier: GO:0050729
Synonyms: up regulation of inflammatory response; up-regulation of inflammatory response; upregulation of inflammatory response
Parent terms: is a positive regulation of defense response; is a positive regulation of response to external stimulus; is a regulation of inflammatory response
Regulates: positively regulates inflammatory response
Child terms with annotated genes: positive regulation of acute inflammatory response (13); positive regulation of inflammatory response to antigenic stimulus (6); positive regulation of leukotriene production involved in inflammatory response (1); positive regulation of respiratory burst involved in inflammatory response (1); positive regulation of inflammatory response to wounding (2); positive regulation of pyroptotic inflammatory response (5); positive regulation of neuroinflammatory response (9); positive regulation of histamine secretion by mast cell (4)
Aspect: biological process
Evidence codes: IBA biological aspect of ancestor; IEA electronic annotation; ISS sequence or structural similarity

Genes annotated directly (7):
- CASP5 (caspase 5): involved in, IBA
- CCL3 (chemokine (C-C motif) ligand 3): involved in, ISS
- CD47 (CD47 molecule): involved in, IEA; IBA
- GPSM3 (G protein signaling modulator 3): involved in, IBA
- NKG7 (natural killer cell granule protein 7): involved in, IBA
- PDE2A3: involved in, ISS
- SETD4 (SET domain containing 4): involved in, IEA; IBA

Genes annotated directly: involved in, IEA (59):
- CEBPB (CCAAT enhancer binding protein beta)
- ZP3 (zona pellucida glycoprotein 3)
- GNA14 (G protein subunit alpha 14)
- IL33R (interleukin 33 receptor)
- NLRP6 (NLR family pyrin domain containing 6)
- MAPK13 (mitogen-activated protein kinase 13)
- IL1B (interleukin 1 beta)
- GZMK (granzyme K)
- GSDMD (gasdermin D)
- IFI35 (interferon induced protein 35)
- TLR7 (toll like receptor 7)
- NFKBIA (NFKB inhibitor alpha)
- S100A8 (S100 calcium binding protein A8)
- TTC1 (tetratricopeptide repeat domain 1)
- TRPV4 (transient receptor potential cation channel subfamily V member 4)
- PYCARD (PYD and CARD domain containing)
- DEFB114 (defensin beta 114)
- CCN4 (cellular communication network factor 4)
- SERPINE1 (serpin family E member 1)
- TNFSF4 (TNF superfamily member 4)
- CCL15 (C-C motif chemokine ligand 15)
- PDCD4 (programmed cell death 4)
- APP (amyloid beta precursor protein)
- NLRP10 (NLR family pyrin domain containing 10)
- ETS1 (ETS proto-oncogene 1, transcription factor)
- WNT5A (Wnt family member 5A)
- SNCA (synuclein alpha)
- TLR2 (toll like receptor 2)
- CCL7 (C-C motif chemokine ligand 7)
- TLR9 (toll like receptor 9)
- STAT3 (signal transducer and activator of transcription 3)
- LDLR (low density lipoprotein receptor)
- NXPE3 (neurexophilin and PC-esterase domain family member 3)
- NINJ1 (ninjurin 1)
- S100A9 (S100 calcium binding protein A9)
- IFNG (interferon gamma)
- NMI (N-myc and STAT interactor)
- TLR6 (toll like receptor 6)
- CLOCK (clock circadian regulator)
- TLR3 (toll like receptor 3)
- CAMK2N1 (calcium/calmodulin dependent protein kinase II inhibitor 1)
- AGT (angiotensinogen)
- GPR4 (G protein-coupled receptor 4)
- RIPK1 (receptor interacting serine/threonine kinase 1)
- TRADD (TNFRSF1A associated via death domain)
- CCL1 (C-C motif chemokine ligand 1)
- TLR4 (toll like receptor 4)
- SYK (spleen associated tyrosine kinase)
- LPL (lipoprotein lipase)
- NAPEPLD (N-acyl phosphatidylethanolamine phospholipase D)
- NLRP1 (NLR family pyrin domain containing 1)
- CCR1 (C-C motif chemokine receptor 1)
- TGFB1 (transforming growth factor beta 1)
- MDK (midkine)
- IL17RA (interleukin 17 receptor A)
- CCR2 (C-C motif chemokine receptor 2)
- IL18 (interleukin 18)
- MAP3K8 (mitogen-activated protein kinase kinase kinase 8)
- LILRA5 (leukocyte immunoglobulin like receptor A5)

Genes annotated directly: involved in, IEA; ISS (4):
- CX3CL1 (C-X3-C motif chemokine ligand 1)
- HYAL2 (hyaluronidase 2)
- IL13 (interleukin 13)
- NLRP3 (NLR family pyrin domain containing 3)

Genes annotated directly: involved in, IBA; IEA (4):
- CASP4 (caspase 4)
- OSM (oncostatin M)
- IL33 (interleukin 33)
- IL16 (interleukin 16)

Further genes annotated to more specific terms (33):
PTGS2 TNF LOC708732 MAPK3 C2CD4B ZDHHC5 TREM2 PARK7 MMP8 VAMP8 MAPK1 PLCG2 MAMU-E STAP1 TTBK1 CD81 TRAF2 TNFRSF11A TAFA3 GRN IL6 C2CD4A TNFSF11 TRAF1 CCR7
ZDHHC9 PLA2G3 CASP3 SNX4 VAMP7 FFAR2 KARS1 LBP
